# negative regulation of flavonoid biosynthetic process

Organism: Arabidopsis thaliana
Source: Gene Ontology annotations
Aspect: biological process
Evidence codes: IMP mutant phenotype

Any process that stops, prevents, or reduces the frequency, rate or extent of the chemical reactions and pathways resulting in the formation of flavonoids.

Genes annotated directly (1):
- BAN (NAD(P)-binding Rossmann-fold superfamily protein): acts upstream of or within, IMP PMID:9076994

Identifier: GO:0009964
Synonyms: down regulation of flavonoid biosynthetic process; down-regulation of flavonoid biosynthetic process; downregulation of flavonoid biosynthetic process; negative regulation of flavonoid anabolism; negative regulation of flavonoid biosynthesis; negative regulation of flavonoid formation
Parent terms: is a negative regulation of biosynthetic process; is a regulation of flavonoid biosynthetic process
Regulates: negatively regulates flavonoid biosynthetic process
